Organism: Mus musculus
Source: miEAA, GO Annotations indirect mature

microRNAs (1):
- mmu-miR-758-3p

microRNA set: positive regulation of mast cell activation (GO:0033005)
